# TSHZ3 (teashirt zinc finger homeobox 3)

Organism: Homo sapiens
Source: ChEA3 tissue library, prostate
Content: genes co-expressed with the factor in samples of this tissue

Co-expressed genes (300):
NKD1, TNS1, PCDH10, BOC, AUTS2, SYNE1, COL14A1, SLC8A1, CRISPLD2, PALLD, RBPMS, NHSL2, TIMP3, SYNPO2, MEIS1, MYOCD, CLIP3, TRANK1, MYLK, CSRP1, HIC1, FBXL7, SETBP1, ADCY5, ZNF423,
AXIN2, GTF2IRD2B, SVIL, GPRASP1, SORBS1, IRAG1, TNRC6C, PPP1R12B, KLHL29, FOXF1, MYO15B, PTGIS, EVC, EGR1, ACACB, CD93, LARGE1, AOPEP, NFASC, ELN, SNED1, COL27A1, DENND2B, SMG6, INSR,
KANK1, DACT1, FBLN1, TPM1, SCN7A, ADGRA2, ITGA1, VSTM4, SLC27A1, LAMA4, FAT4, MECP2, FILIP1L, STARD9, CGNL1, PARM1, TAGLN, WFDC1, GSN, PPP1R13B, COL4A4, PIEZO2, PARVA, MATN2, ADAM33,
CACNA1C, RREB1, PCSK7, PREX2, CNN1, MYO1F, COL4A3, TTLL3, FNBP1, SHROOM4, PDGFRB, MYH11, ZBTB4, MXRA5, CBX7, SLIT3, DAAM2, ARID1B, CCDC80, PER2, PLAGL1, LTBP4, MAML2, MTMR3, FAM120B,
PDZRN3, ARHGEF40, ALDH1A2, TCF4, TRIM56, PHLDB1, BNC2, ZFP36, CRY2, ANGPTL2, TACC1, SMTN, COL15A1, LAMA2, PDE5A, AKNA, CACNA1H, PBX1, KIAA1755, LPP, ACTG2, DUSP1, CREBBP, LDLRAD4, ZNF516,
MAP1A, PDGFRA, ABCA8, MAPK10, SPDYE16, ITIH5, PLIN4, BCL2, TNRC6B, PARD3B, FAM107A, ROR2, CHD9, IQCN, ATXN1, SDK2, POLR2J3, EDNRA, MASP1, FOXO1, ARMCX4, KCNMB1, FOS, RAB11FIP1P1, NID2,
ZSCAN18, EZH1, ARHGEF17, PGR, SYT7, ADD1, ZNF532, KMT2D, CEP68, ZHX2, IL10RA, PHYKPL, SORBS2, SIDT2, ZFP36L2, DMD, SPARCL1, LRP1, DACH1, GPM6B, ZBTB20, VPS53, KLF2, BCAS1, HIF3A,
SYTL4, LDB3, FBN1, LCNL1, SGSM2, DMPK, NXPH3, MRNIP, SSC5D, TACC2, RGS12, SPEG, GABBR1, ACTA2, HDAC4, TNS2, LENG8, CRMP1, GARRE1, KLF9, RASL12, SNX33, ZEB2, FAIM2, KANK2,
CPED1, GTF2IRD2, ACAP1, ADHFE1, CARINH, PLCL1, EEF2K, FBXO32, PLEKHO2, IGF1, JUN, NWD1, CALD1, EGR3, PODN, CFLAR, PHACTR2, DNAAF9, PRKCB, AKAP13, FOSL2, ESR1, NLRP1, FGFR1, NR4A1,
SATB1, SPDYE2, PGM5, COL16A1, MCC, ITGA9, TGFB3, CCN2, URB1, NUTM2G, TSHZ2, JAM3, PNPLA7, SFRP1, LIMS2, RHOB, UBAP1L, TRAPPC12, ERC1, GALNT17, KDM5D, CUX2, ITGA11, MACF1, MEIS2,
FOSB, LTBP3, SOCS3, PGPEP1, RBMS3, ANO7, EP300, RUNX1T1, HSPB6, ZNF655, C1S, JUNB, TEAD3, LSAMP, ZNF827, RORA, CBFA2T2, BAZ2B, STAT6, SLC12A4, BTG2, KLK4, ATP6V0A1, RNF180, MAGI2,
EMILIN1, MIDEAS, CHRDL1, ABI2, ZNF83, CLMN, CRTC3, IGFBP5, SIK2, THSD4, MLLT6, TCF7, TCF21, EYA1, ADCY2, JPH2, EFCAB12, FYCO1, CIITA, PLEKHG2, RP11-216M21.1, ZMAT1, SLC2A3, KCNAB1, ENOSF1
